Organism: Saccharomyces cerevisiae S288C
Source: Gene Ontology annotations
Aspect: biological process
Evidence codes: IBA biological aspect of ancestor; IDA direct assay

Genes annotated directly (1):
- SFC1 (Sfc1p): involved in, IDA PMID:9395087; IBA

Further genes annotated to more specific terms (1):
DIC1

GO term: succinate transport
The directed movement of succinate, the dianion of ethane dicarboxylic acid, into, out of or within a cell, or between cells, by means of some agent such as a transporter or pore.
Identifier: GO:0015744
Parent terms: is a C4-dicarboxylate transport
Child terms with annotated genes: succinate transmembrane transport (2)
